# autosomal recessive hyper-IgE syndrome 3 with recurrent infections

Organism: Homo sapiens
Source: Alliance of Genome Resources disease annotations
Evidence codes: IAGP association of genotype and phenotype

A hyper IgE syndrome that has material basis in homozygous mutation in the ZNF341 gene on chromosome 20q11.

Associated genes (1):
- ZNF341 (zinc finger protein 341): implicated, IAGP

Identifier: DOID:0080595
Synonyms: HIES3; hyper IgE recurrent infection syndrome 3; hyper-IgE recurrent infection syndrome 3, autosomal recessive; ZNF341-RELATED CONDITION; ZNF341-RELATED DISORDERS
Parent terms: is a autosomal recessive disease; is a hyper IgE syndrome
